Organism: Homo sapiens
Source: Harmonizome dataset TISSUES Text-mining Tissue Protein Expression Evidence Scores
Set type: tissue
Association: protein-tissue associations from automated text-mining of biomedical literature
Measurement: association by text-mining

Genes (274):
TRPC6, KCNQ5, ITPR1, TAGLN, PGM5, EDNRA, GJA5, ITPR3, GJA1, UCN, NOX1, EDN1, MAPK14, AVP, TRPC1, AFAP1, AFAP1L1, TRPC4, AFAP1L2, CTTN, TRPC5, CALM3, CALM2, CALM1, PSMC6,
AKT1, NPR2, SRF, MYLK, PTGFR, SRC, JUN, KCNQ4, GJA4, MYH11, SLC9B2, MOSPD3, ADCY2, TRPC3, MYOCD, STIM2, CRHR2, DNAH8, P4HA1, P4HA2, CRHR1, HOXA6, XPNPEP3, HOXA4, EDN3,
MAP3K9, SELENOT, VCL, SKI, PDGFB, RBPJ, CDK2, CAV1, FOS, DGKE, FANCL, NOTCH3, S100A11, PURB, TH, XPNPEP2, ARHGAP35, CRH, NPPA, NPPC, ORAI2, CTNNBIP1, NOTCH4, ACTB, NDRG4,
SARDH, GUCY2C, NPR1, UCN3, GRK4, ZYX, ACTG1, SVIL, INS, C12orf57, GSS, CNN1, MTX1, CPA2, KNG1, DECR1, CDX1, MYEF2, UTRN, SUPT20H, RHOB, EDN2, CIB1, MAPK8, RYR1,
INSR, IGF1, CDX4, PLD2, PLA2G1B, TPM1, PNPLA2, ORAI3, RPS6KB1, HOXD9, NOX4, GSTA3, GSTA4, GSTA2, DGKZ, HEY1, GSTA1, STC2, USF2, MTOR, TPM4, CDK4, PPP1R12A, MMP9, MMP2,
S100A6, CA4, CAV2, HSPH1, RALB, SLC36A1, TACC3, MYH10, ERP29, AKR1B1, JAG1, CNGA2, DGKA, HOXA9, AGTR1, MYO1C, CALD1, FKBP1A, RALGDS, MAPK3, BCAT1, GLB1, ATP5PF, CCND1, ANGPTL6,
GJC1, MMEL1, CREG1, STIM1, ATP2C1, SPP1, CDC42, AASDHPPT, PLOD2, MS4A1, GIT1, IFITM3, SLC25A16, CREB1, GATA6, FHL1, ATF1, GNAQ, CASP3, GRB2, RNASEH2A, GSTP1, ELN, KAT5, GNB1,
SORL1, TRAF2, ELL, GRP, DRD3, PFKM, MAPK1, PCNA, TRPM4, CACNA1H, ADRA2B, VASP, GRAP2, MMP10, IGBP1, NTS, CPM, C19orf48P, MME, S100A4, PI3, GMNN, PTGS2, SOD2, PDS5B,
DRD2, ARAF, NDUFB9, CAMKK2, ACD, SCNN1B, HOXA5, IGKV1-17, KCNJ11, DBH, MEIS1, IFITM2, CLCN3, ASNS, ABCC3, SCNN1G, ASIC1, ARF1, RPS6, AOC3, MVP, SGPL1, KCNJ12, UCN2, PTGDR,
BCKDHB, P4HTM, NEXN, RGS2, AFDN, CACNA1G, HBEGF, CSNK2A1, PLOD1, S100A10, NPEPPS, KCNJ8, HOXA10, APOD, HEY2, MBTPS1, RNASEL, NAGA, PRKG1, PBX1, PRKD1, ARHGAP1, HDAC5, RYR3, CLCA4,
ARRB2, SMAD3, ACTA2, PTH1R, ANXA6, NKX2-5, RFC2, ANXA7, SERPIND1, PRKAR1A, KEL, DAD1, PGF, TACR1, AKT3, PHB1, NHERF1, XPNPEP1, TACR3, PTK2B, SCN5A, TPM2, CLCA2, LAMP2

Gene list: aorta thoracica smooth muscle cell line
